xanthine phosphoribosyltransferase activity
Candidozyma auris, Gene Ontology annotations

Catalysis of the reaction: diphosphate + XMP = 5-phospho-alpha-D-ribose 1-diphosphate + xanthine.

Identifier: GO:0000310
Synonyms: xanthine-guanine phosphoribosyltransferase activity
Parent terms: is a purine phosphoribosyltransferase activity
Aspect: molecular function
Evidence codes: IEA electronic annotation

Genes annotated directly (1):
- B9J08_004131: enables, IEA
